Endosomal/vacuolar pathway
Homo sapiens, Enrichr library BioPlanet 2019

Set type: genes taking part in a curated pathway
Resource: https://tripod.nih.gov/bioplanet/

Genes (9):
B2M, CTSS, HLA-A, HLA-B, HLA-C, HLA-E, HLA-F, HLA-G, LNPEP
